# protein localization to cleavage furrow

Organism: Gallus gallus
Source: Gene Ontology annotations
Aspect: biological process
Evidence codes: IEA electronic annotation

A process in which a protein is transported to, or maintained in, a location within a cleavage furrow.

Genes annotated directly (2):
- ARF6 (ADP ribosylation factor 6): involved in, IEA
- RAB11FIP3 (RAB11 family interacting protein 3): involved in, IEA

Identifier: GO:1905345
Synonyms: protein localisation in cleavage furrow; protein localisation to cleavage furrow; protein localization in cleavage furrow
Parent terms: is a protein localization to membrane; is a protein localization to cell division site; is a protein localization to cell periphery
